Gorilla gorilla gorilla: curated Gene Ontology annotations (part 5 of 5)
Source: UniProt-GOA
Evidence codes: EXP inferred from experiment; IDA direct assay; IKR key residues; ISS sequence or structural similarity

positive regulation of gene expression via chromosomal CpG island demethylation (biological process, GO:0044029)
- APEX1: involved in, ISS
- APOBEC3C: involved in, ISS

positive regulation of glucose metabolic process (biological process, GO:0010907)
- GPLD1: involved in, ISS

positive regulation of granulocyte colony-stimulating factor production (biological process, GO:0071657)
- CD34: involved in, ISS

positive regulation of growth (biological process, GO:0045927)
- PPM1F: involved in, ISS

positive regulation of heart contraction (biological process, GO:0045823)
- TGFB2: involved in, ISS

positive regulation of high-density lipoprotein particle clearance (biological process, GO:0010983)
- GPLD1: involved in, ISS

positive regulation of hyaluranon cable assembly (biological process, GO:1900106)
- HYAL1: involved in, ISS

positive regulation of inflammatory response (biological process, GO:0050729)
- CCL3: involved in, ISS
- HYAL2: involved in, ISS

positive regulation of insulin secretion (biological process, GO:0032024)
- PDX1 (Pancreas/duodenum homeobox protein 1): involved in, ISS

positive regulation of insulin secretion involved in cellular response to glucose stimulus (biological process, GO:0035774)
- GPLD1: involved in, ISS

positive regulation of integrin biosynthetic process (biological process, GO:0045726)
- TGFB2: acts upstream of, ISS

positive regulation of interleukin-1 beta production (biological process, GO:0032731)
- MYD88: involved in, ISS
- TLR4: involved in, ISS
- CCL3: involved in, ISS

positive regulation of interleukin-12 production (biological process, GO:0032735)
- LEP: involved in, ISS

positive regulation of interleukin-17 production (biological process, GO:0032740)
- TGFB1: involved in, ISS

positive regulation of interleukin-6 production (biological process, GO:0032755)
- HYAL2: involved in, ISS
- LEP: involved in, ISS

positive regulation of interleukin-8 production (biological process, GO:0032757)
- CHI3L1: involved in, ISS
- HYAL2: involved in, ISS
- LEP: involved in, ISS

positive regulation of intracellular transport (biological process, GO:0032388)
- G3R3M8: involved in, ISS

positive regulation of intrinsic apoptotic signaling pathway (biological process, GO:2001244)
- BAX: involved in, ISS

positive regulation of isotype switching to IgA isotypes (biological process, GO:0048298)
- TGFB1: involved in, ISS

positive regulation of kinase activity (biological process, GO:0033674)
- ZNF16: involved in, ISS

positive regulation of lamellipodium assembly (biological process, GO:0010592)
- MSTN: involved in, ISS

positive regulation of macrophage chemotaxis (biological process, GO:0010759)
- MSTN: involved in, ISS

positive regulation of megakaryocyte differentiation (biological process, GO:0045654)
- ZNF16: involved in, ISS

positive regulation of microtubule polymerization (biological process, GO:0031116)
- MAPT: involved in, ISS

positive regulation of monocyte chemotaxis (biological process, GO:0090026)
- AIF1: involved in, ISS

positive regulation of natural killer cell chemotaxis (biological process, GO:2000503)
- CCL3: involved in, ISS

positive regulation of nephron tubule epithelial cell differentiation (biological process, GO:2000768)
- G3QPM5: involved in, ISS

positive regulation of neuron apoptotic process (biological process, GO:0043525)
- CCL3: involved in, ISS
- BAX: involved in, ISS
- TGFB2: involved in, ISS

positive regulation of neurotransmitter secretion (biological process, GO:0001956)
- BGLAP: involved in, ISS

positive regulation of neutrophil migration (biological process, GO:1902624)
- MRGPRX2: involved in, ISS

positive regulation of odontogenesis (biological process, GO:0042482)
- CD34: involved in, ISS

positive regulation of ossification (biological process, GO:0045778)
- BMP2: involved in, ISS

positive regulation of p38MAPK cascade (biological process, GO:1900745)
- LEP: involved in, ISS

positive regulation of phagocytosis (biological process, GO:0050766)
- APOA2: involved in, ISS
- APOA1: involved in, ISS

positive regulation of phosphatase activity (biological process, GO:0010922)
- BMP2: involved in, ISS

positive regulation of phosphatidylinositol 3-kinase/protein kinase B signal transduction (biological process, GO:0051897)
- CHI3L1: involved in, ISS
- F2RL1: involved in, ISS
- TYRO3: involved in, ISS
- F2R: involved in, ISS
- TGFB2: involved in, ISS
- LEP: involved in, ISS
- AKR1C3: involved in, ISS (happens during cellular response to prostaglandin D stimulus)

positive regulation of phospholipid efflux (biological process, GO:1902995)
- APOA1: involved in, ISS

positive regulation of plasminogen activation (biological process, GO:0010756)
- CLEC3B: involved in, ISS

positive regulation of platelet-derived growth factor receptor signaling pathway (biological process, GO:0010641)
- F3: involved in, ISS

positive regulation of positive chemotaxis (biological process, GO:0050927)
- VEGFA: involved in, ISS

positive regulation of protein import into nucleus (biological process, GO:0042307)
- TGFB1: involved in, ISS

positive regulation of protein metabolic process (biological process, GO:0051247)
- TGFB1: involved in, ISS

positive regulation of protein phosphorylation (biological process, GO:0001934)
- PPIA: involved in, ISS
- BMP2: involved in, ISS

positive regulation of protein processing (biological process, GO:0010954)
- TNP2: involved in, ISS

positive regulation of protein processing in phagocytic vesicle (biological process, GO:1903923)
- GSN: involved in, ISS (has input collagen type I trimer)

positive regulation of protein secretion (biological process, GO:0050714)
- ANG: involved in, ISS
- TGFB2: involved in, ISS

positive regulation of protein-containing complex assembly (biological process, GO:0031334)
- TGFB1: involved in, ISS
- BAX: involved in, ISS

positive regulation of pseudopodium assembly (biological process, GO:0031274)
- F2RL1: involved in, ISS

positive regulation of reactive oxygen species metabolic process (biological process, GO:2000379)
- AKR1C3: involved in, ISS

positive regulation of receptor internalization (biological process, GO:0002092)
- MAGI2: involved in, ISS
- AHI1: involved in, ISS
- VEGFA: involved in, ISS

positive regulation of receptor signaling pathway via JAK-STAT (biological process, GO:0046427)
- LEP: involved in, ISS

positive regulation of release of cytochrome c from mitochondria (biological process, GO:0090200)
- BAX: involved in, ISS

positive regulation of renin secretion into blood stream (biological process, GO:1900135)
- F2RL1: involved in, ISS

positive regulation of smooth muscle cell chemotaxis (biological process, GO:0071673)
- AIF1: involved in, ISS

positive regulation of smooth muscle cell proliferation (biological process, GO:0048661)
- SULF1: involved in, ISS
- AIF1: involved in, ISS

positive regulation of smooth muscle contraction (biological process, GO:0045987)
- F2R: involved in, ISS

positive regulation of sprouting angiogenesis (biological process, GO:1903672)
- FUT1: involved in, ISS

positive regulation of stress fiber assembly (biological process, GO:0051496)
- ARHGEF15: involved in, ISS

positive regulation of stress-activated MAPK cascade (biological process, GO:0032874)
- TGFB2: involved in, ISS

positive regulation of superoxide anion generation (biological process, GO:0032930)
- TGFB1: involved in, ISS

positive regulation of timing of catagen (biological process, GO:0051795)
- TGFB2: involved in, ISS

positive regulation of transcription by RNA polymerase II (biological process, GO:0045944)
- TFE3: involved in, ISS
- TGFB1: involved in, ISS
- PPARGC1A: involved in, ISS
- SIX1: involved in, ISS
- AHI1: involved in, ISS
- MITF (BHLH domain-containing protein): involved in, ISS
- VEGFA: involved in, ISS
- BMP2: involved in, ISS

positive regulation of transforming growth factor beta receptor signaling pathway (biological process, GO:0030511)
- FLCN: involved in, ISS

positive regulation of triglyceride biosynthetic process (biological process, GO:0010867)
- GPLD1: involved in, ISS

positive regulation of tumor necrosis factor production (biological process, GO:0032760)
- CCL3: involved in, ISS
- LEP: involved in, ISS

positive regulation of type I interferon production (biological process, GO:0032481)
- PQBP1: involved in, ISS

positive regulation of type II interferon production (biological process, GO:0032729)
- FADD: involved in, ISS
- F2RL1: involved in, ISS
- G3QW36: involved in, ISS

positive regulation of ureteric bud formation (biological process, GO:0072107)
- SIX1: involved in, ISS

positive regulation of urine volume (biological process, GO:0035810)
- HYAL2: involved in, ISS

positive regulation of vascular endothelial growth factor signaling pathway (biological process, GO:1900748)
- ADGRG1: involved in, ISS

positive regulation of vascular permeability (biological process, GO:0043117)
- PDE2A: involved in, ISS

positive regulation of vasculogenesis (biological process, GO:2001214)
- CD34: involved in, ISS

positive regulation of vasoconstriction (biological process, GO:0045907)
- F2R: involved in, ISS

potassium ion transmembrane transport (biological process, GO:0071805)
- KCNK2: involved in, ISS

potassium ion transport (biological process, GO:0006813)
- KCNS1: involved in, ISS

pressure natriuresis (biological process, GO:0003095)
- LOC101125692: involved in, ISS

progesterone metabolic process (biological process, GO:0042448)
- AKR1C3: involved in, ISS

prolactin secretion (biological process, GO:0070459)
- VIP: involved in, ISS

prostaglandin biosynthetic process (biological process, GO:0001516)
- PTGDS: involved in, ISS

prostaglandin secretion (biological process, GO:0032310)
- LEP: involved in, ISS

protein K6-linked ubiquitination (biological process, GO:0085020)
- BRCA1: involved in, ISS

protein K63-linked ubiquitination (biological process, GO:0070534)
- TRIM5: involved in, ISS

protein N-linked glycosylation (biological process, GO:0006487)
- FUT6: involved in, ISS
- FUT5: involved in, ISS

protein O-linked glycosylation (biological process, GO:0006493)
- FUT6: involved in, ISS
- FUT5: involved in, ISS

protein O-linked glycosylation via fucose (biological process, GO:0036066)
- FUT6: involved in, ISS

protein autoubiquitination (biological process, GO:0051865)
- BRCA1: involved in, ISS

protein destabilization (biological process, GO:0031648)
- CTSH: involved in, ISS

protein folding (biological process, GO:0006457)
- PPIB: involved in, ISS
- PDIA4: involved in, ISS
- CRTAP: involved in, ISS

protein localization to microtubule (biological process, GO:0035372)
- CRIPT: involved in, ISS

protein oxidation (biological process, GO:0018158)
- APOA2: involved in, ISS
- APOA1: involved in, ISS

protein peptidyl-prolyl isomerization (biological process, GO:0000413)
- PPIA: involved in, ISS

protein secretion (biological process, GO:0009306)
- GPLD1: involved in, ISS

protein stabilization (biological process, GO:0050821)
- APOA2: involved in, ISS
- APOA1: involved in, ISS

protein sumoylation (biological process, GO:0016925)
- SUMO1 (Small ubiquitin-related modifier): involved in, ISS

proteoglycan biosynthetic process (biological process, GO:0030166)
- BMPR1B: involved in, ISS

proteolysis (biological process, GO:0006508)
- CTSH: involved in, ISS
- MME: involved in, ISS

proton motive force-driven ATP synthesis (biological process, GO:0015986)
- MT-ATP6: involved in, ISS

proton transmembrane transport (biological process, GO:1902600)
- MT-ATP6: involved in, ISS

putamen development (biological process, GO:0021758)
- FOXP2: involved in, ISS

rRNA transcription (biological process, GO:0009303)
- ANG: involved in, ISS

reactive oxygen species metabolic process (biological process, GO:0072593)
- NDUFS4: involved in, ISS
- NDUFS3: involved in, ISS

receptor catabolic process (biological process, GO:0032801)
- TGFB1: involved in, ISS

receptor clustering (biological process, GO:0043113)
- MAGI2: involved in, ISS

receptor internalization (biological process, GO:0031623)
- CAV1: involved in, ISS

regulation of CD8-positive, alpha-beta cytotoxic T cell extravasation (biological process, GO:2000452)
- RIPK3: involved in, ISS

regulation of DNA-templated transcription (biological process, GO:0006355)
- SIX1: involved in, ISS

regulation of Fas signaling pathway (biological process, GO:1902044)
- SP100: involved in, ISS

regulation of MAPK cascade (biological process, GO:0043408)
- G3QPM5: involved in, ISS

regulation of Rho protein signal transduction (biological process, GO:0035023)
- PKP4: involved in, ISS

regulation of T cell mediated cytotoxicity (biological process, GO:0001914)
- RIPK3: involved in, ISS

regulation of TOR signaling (biological process, GO:0032006)
- FLCN: involved in, ISS

regulation of activated T cell proliferation (biological process, GO:0046006)
- RIPK3: involved in, ISS

regulation of activation-induced cell death of T cells (biological process, GO:0070235)
- RIPK3: involved in, ISS

regulation of adaptive immune response (biological process, GO:0002819)
- RIPK3: involved in, ISS

regulation of angiogenesis (biological process, GO:0045765)
- SP100: involved in, ISS
- LEP: involved in, ISS

regulation of apoptotic process (biological process, GO:0042981)
- APEX1: involved in, ISS

regulation of apoptotic signaling pathway (biological process, GO:2001233)
- PPIA: involved in, ISS

regulation of behavior (biological process, GO:0050795)
- CCL3: involved in, ISS
- AHI1: involved in, ISS

regulation of bone remodeling (biological process, GO:0046850)
- LEP: involved in, ISS

regulation of branch elongation involved in ureteric bud branching (biological process, GO:0072095)
- SIX1: involved in, ISS

regulation of brown fat cell differentiation (biological process, GO:0090335)
- LEP: involved in, ISS

regulation of cell cycle (biological process, GO:0051726)
- LEP: involved in, ISS

regulation of cell population proliferation (biological process, GO:0042127)
- TGFB2: involved in, ISS

regulation of cell shape (biological process, GO:0008360)
- CCL3: involved in, ISS
- VEGFA: involved in, ISS

regulation of cellular response to insulin stimulus (biological process, GO:1900076)
- GPLD1: involved in, ISS

regulation of cytokine production involved in inflammatory response (biological process, GO:1900015)
- LEP: involved in, ISS

regulation of dopamine metabolic process (biological process, GO:0042053)
- HTR1A: involved in, ISS

regulation of endothelial cell proliferation (biological process, GO:0001936)
- LEP: involved in, ISS

regulation of epithelial to mesenchymal transition (biological process, GO:0010717)
- TGFBR1: involved in, ISS

regulation of extrinsic apoptotic signaling pathway via death domain receptors (biological process, GO:1902041)
- SP100: involved in, ISS

regulation of gene expression (biological process, GO:0010468)
- MEGF8: involved in, ISS (results in morphogenesis of ophthalmic nerve)
- TGFBR1: involved in, ISS

regulation of glomerular filtration (biological process, GO:0003093)
- PTPRO: involved in, ISS

regulation of heart contraction (biological process, GO:0008016)
- TNNT2: involved in, ISS

regulation of interleukin-1 beta production (biological process, GO:0032651)
- F2R: involved in, ISS

regulation of intracellular estrogen receptor signaling pathway (biological process, GO:0033146)
- DNAAF4: involved in, ISS

regulation of lipopolysaccharide-mediated signaling pathway (biological process, GO:0031664)
- TRIM5: involved in, ISS

regulation of mRNA stability (biological process, GO:0043488)
- APEX1: involved in, ISS

regulation of mitochondrial membrane potential (biological process, GO:0051881)
- BAX: involved in, ISS

regulation of natural killer cell activation (biological process, GO:0032814)
- LEP: involved in, ISS

regulation of natural killer cell mediated cytotoxicity (biological process, GO:0042269)
- LEP: involved in, ISS

regulation of natural killer cell proliferation (biological process, GO:0032817)
- LEP: involved in, ISS

regulation of neurogenesis (biological process, GO:0050767)
- HMGB2: involved in, ISS

regulation of neuron apoptotic process (biological process, GO:0043523)
- PCSK9: involved in, ISS

regulation of neuron differentiation (biological process, GO:0045664)
- SIX1: involved in, ISS

regulation of nitric-oxide synthase activity (biological process, GO:0050999)
- LEP: involved in, ISS

regulation of postsynaptic density protein 95 clustering (biological process, GO:1902897)
- CRIPT: involved in, ISS

regulation of potassium ion transmembrane transport (biological process, GO:1901379)
- KCNS1: involved in, ISS

regulation of pro-B cell differentiation (biological process, GO:2000973)
- FLCN: involved in, ISS
- FNIP1: involved in, ISS

regulation of proteasomal protein catabolic process (biological process, GO:0061136)
- DNAAF4: involved in, ISS

regulation of retinoic acid receptor signaling pathway (biological process, GO:0048385)
- AKR1C3: involved in, ISS

regulation of sensory perception of pain (biological process, GO:0051930)
- CCL3: involved in, ISS
- ACP3: involved in, ISS (part of detection of temperature stimulus involved in sensory perception of pain)

regulation of serotonin secretion (biological process, GO:0014062)
- HTR1A: involved in, ISS

regulation of stem cell proliferation (biological process, GO:0072091)
- HMGB2: involved in, ISS

regulation of synapse pruning (biological process, GO:1905806)
- ADGRG1: involved in, ISS

regulation of systemic arterial blood pressure by renin-angiotensin (biological process, GO:0003081)
- ENPEP: involved in, ISS

regulation of testosterone biosynthetic process (biological process, GO:2000224)
- BGLAP: involved in, ISS
- AKR1C3: involved in, ISS

regulation of thalamus size (biological process, GO:0090067)
- SLC6A4 (Transporter): involved in, ISS

regulation of transcription by RNA polymerase II (biological process, GO:0006357)
- BRCA1: involved in, ISS

regulation of transforming growth factor beta2 production (biological process, GO:0032909)
- TGFB2: involved in, ISS

regulation of type II interferon production (biological process, GO:0032649)
- RIPK3: involved in, ISS

regulation of viral genome replication (biological process, GO:0045069)
- PPIA: involved in, ISS

release of cytochrome c from mitochondria (biological process, GO:0001836)
- BAX: involved in, ISS

release of matrix enzymes from mitochondria (biological process, GO:0032976)
- BAX: involved in, ISS

release of sequestered calcium ion into cytosol (biological process, GO:0051209)
- F2R: involved in, ISS
- PLCG2: involved in, ISS

release of sequestered calcium ion into cytosol by sarcoplasmic reticulum (biological process, GO:0014808)
- CCL3: involved in, ISS

renal water absorption (biological process, GO:0070295)
- HYAL2: involved in, ISS

renal water homeostasis (biological process, GO:0003091)
- LOC101125692: involved in, ISS

replicative senescence (biological process, GO:0090399)
- MME: involved in, ISS

respiratory chain complex IV assembly (biological process, GO:0008535)
- MT-CO3: involved in, ISS

respiratory electron transport chain (biological process, GO:0022904)
- PPARGC1A: involved in, ISS

response to antibiotic (biological process, GO:0046677)
- HYAL1: involved in, ISS

response to axon injury (biological process, GO:0048678)
- APOD: involved in, ISS

response to blue light (biological process, GO:0009637)
- TYR: involved in, ISS

response to cAMP (biological process, GO:0051591)
- NDUFS4: involved in, ISS

response to calcium ion (biological process, GO:0051592)
- TNNT2: involved in, ISS

response to cholesterol (biological process, GO:0070723)
- CCL3: involved in, ISS
- TGFB1: involved in, ISS

response to cold (biological process, GO:0009409)
- HSPD1 (60 kDa heat shock protein, mitochondrial): involved in, ISS

response to endoplasmic reticulum stress (biological process, GO:0034976)
- CFTR: involved in, ISS

response to estradiol (biological process, GO:0032355)
- TGFB1: involved in, ISS

response to estrogen (biological process, GO:0043627)
- G3QPM5: involved in, ISS

response to glucose (biological process, GO:0009749)
- GPLD1: involved in, ISS
- LPL: involved in, ISS

response to growth hormone (biological process, GO:0060416)
- AKT1 (RAC-alpha serine/threonine-protein kinase): involved in, ISS

response to heat (biological process, GO:0009408)
- CKM: involved in, ISS

response to hypoxia (biological process, GO:0001666)
- TGFB3: involved in, ISS
- G3QPM5: involved in, ISS
- ANG: involved in, ISS
- VEGFA: involved in, ISS

response to insulin (biological process, GO:0032868)
- IGFBP2: involved in, ISS

response to insulin-like growth factor stimulus (biological process, GO:1990418)
- AKT1: involved in, ISS

response to interleukin-1 (biological process, GO:0070555)
- CHI3L1: involved in, ISS

response to interleukin-6 (biological process, GO:0070741)
- CHI3L1: involved in, ISS

response to light stimulus (biological process, GO:0009416)
- GNAT1: involved in, ISS (part of pinealocyte; part of pineal body)

response to lipopolysaccharide (biological process, GO:0032496)
- F2R: involved in, ISS
- HMGB2: involved in, ISS

response to mechanical stimulus (biological process, GO:0009612)
- CHI3L1: involved in, ISS

response to muscle activity (biological process, GO:0014850)
- PPARGC1A: involved in, ISS

response to pain (biological process, GO:0048265)
- MRGPRX2: involved in, ISS

response to progesterone (biological process, GO:0032570)
- TGFB3: involved in, ISS
- TGFB1: involved in, ISS
- TGFB2: involved in, ISS

response to reactive oxygen species (biological process, GO:0000302)
- HYAL1: involved in, ISS
- APOD: involved in, ISS
- HYAL2: involved in, ISS

response to retinoic acid (biological process, GO:0032526)
- CTSH: involved in, ISS

response to toxic substance (biological process, GO:0009636)
- CCL3: involved in, ISS
- BAX: involved in, ISS

response to tumor necrosis factor (biological process, GO:0034612)
- CHI3L1: involved in, ISS

response to virus (biological process, GO:0009615)
- HYAL1: involved in, ISS in interaction with taxon 11746
- HYAL2: involved in, ISS in interaction with taxon 11746
- G3QW36: involved in, ISS

response to wounding (biological process, GO:0009611)
- TGFB1: involved in, ISS
- TGFB2: involved in, ISS

response to zinc ion (biological process, GO:0010043)
- CRIP1: involved in, ISS

retinal metabolic process (biological process, GO:0042574)
- AKR1C3: involved in, ISS

ruffle assembly (biological process, GO:0097178)
- AIF1: involved in, ISS

salivary gland morphogenesis (biological process, GO:0007435)
- TGFB3: involved in, ISS
- TGFB1: involved in, ISS
- TGFB2: involved in, ISS

sarcomere organization (biological process, GO:0045214)
- ACTN1: involved in, ISS (occurs in skeletal muscle myoblast)

secretion by cell (biological process, GO:0032940)
- TYRO3: involved in, ISS

semaphorin-plexin signaling pathway (biological process, GO:0071526)
- MET: involved in, ISS

sensory perception of pain (biological process, GO:0019233)
- MME: involved in, ISS

serotonin metabolic process (biological process, GO:0042428)
- HTR1A: involved in, ISS

serotonin receptor signaling pathway (biological process, GO:0007210)
- HTR1A: involved in, ISS

sexual reproduction (biological process, GO:0019953)
- LEP: involved in, ISS

signal transduction (biological process, GO:0007165)
- G3QW36: involved in, ISS
- TGFB2: involved in, ISS

signaling (biological process, GO:0023052)
- CCL3: involved in, ISS
- ANG: involved in, ISS
- TGFB2: involved in, ISS

skeletal muscle fiber development (biological process, GO:0048741)
- CAV2: involved in, ISS
- ACTN1: involved in, ISS (occurs in skeletal muscle myoblast)

skeletal muscle satellite cell migration (biological process, GO:1902766)
- RHOC (Ras homolog family member C): involved in, ISS

skeletal muscle tissue development (biological process, GO:0007519)
- SIX1: involved in, ISS

slit diaphragm assembly (biological process, GO:0036060)
- PTPRO: involved in, ISS

sodium ion homeostasis (biological process, GO:0055078)
- LOC101125692: involved in, ISS

sperm DNA condensation (biological process, GO:0035092)
- TNP2: involved in, ISS

sperm capacitation (biological process, GO:0048240)
- CFTR: involved in, ISS

spermatogenesis (biological process, GO:0007283)
- TYRO3: involved in, ISS
- ZSCAN21: involved in, ISS
- ASZ1: involved in, ISS
- PRM2: involved in, ISS

spleen development (biological process, GO:0048536)
- FADD: involved in, ISS
- RIPK3: involved in, ISS

substrate adhesion-dependent cell spreading (biological process, GO:0034446)
- TYRO3: involved in, ISS

succinate metabolic process (biological process, GO:0006105)
- ALDH5A1: involved in, ISS

surfactant homeostasis (biological process, GO:0043129)
- CTSH: involved in, ISS
- LOC101132797: involved in, ISS

symbiont entry into host cell (biological process, GO:0046718)
- HYAL2: involved in, ISS

syncytium formation by cell-cell fusion (biological process, GO:0000768)
- ERVFRD-1: involved in, IDA PMID:14557543

telencephalon development (biological process, GO:0021537)
- BMP2: involved in, ISS

telomere maintenance (biological process, GO:0000723)
- SP100: involved in, ISS

testosterone biosynthetic process (biological process, GO:0061370)
- AKR1C3: involved in, ISS

thiamine metabolic process (biological process, GO:0006772)
- ACP3: involved in, ISS

thrombin-activated receptor signaling pathway (biological process, GO:0070493)
- F2R: involved in, ISS

thymus development (biological process, GO:0048538)
- FADD: involved in, ISS
- SIX1: involved in, ISS
- RIPK3: involved in, ISS

thyroid gland development (biological process, GO:0030878)
- SIX1: involved in, ISS

tissue homeostasis (biological process, GO:0001894)
- CD34: involved in, ISS

tissue regeneration (biological process, GO:0042246)
- APOD: involved in, ISS

toll-like receptor 8 signaling pathway (biological process, GO:0034158)
- MYD88: involved in, ISS

transepithelial transport (biological process, GO:0070633)
- GPLD1: involved in, ISS

transepithelial water transport (biological process, GO:0035377)
- CFTR: involved in, ISS

transforming growth factor beta receptor signaling pathway (biological process, GO:0007179)
- TGFB3: involved in, ISS
- TGFB1: involved in, ISS
- TGFB2: involved in, ISS
- TGFBR1: involved in, ISS

transposable element silencing (biological process, GO:0010526)
- APOBEC3C: involved in, ISS
- APOBEC3G: involved in, ISS
- ASZ1: involved in, ISS

triglyceride-rich lipoprotein particle clearance (biological process, GO:0071830)
- APOE: involved in, ISS

tumor necrosis factor-mediated signaling pathway (biological process, GO:0033209)
- STAT1: involved in, ISS

type B pancreatic cell proliferation (biological process, GO:0044342)
- BGLAP: involved in, ISS

type II interferon-mediated signaling pathway (biological process, GO:0060333)
- STAT1: involved in, ISS

ureteric bud development (biological process, GO:0001657)
- SIX1: involved in, ISS

vascular endothelial growth factor receptor signaling pathway (biological process, GO:0048010)
- SULF1: involved in, ISS
- VEGFA: involved in, ISS

vasodilation (biological process, GO:0042311)
- F2RL1: involved in, ISS

ventricular cardiac muscle tissue morphogenesis (biological process, GO:0055010)
- TNNT2: involved in, ISS

very long-chain fatty acid metabolic process (biological process, GO:0000038)
- LOC101125692: involved in, ISS

very-low-density lipoprotein particle clearance (biological process, GO:0034447)
- APOE: involved in, ISS

vesicle fusion (biological process, GO:0006906)
- CAV2: involved in, ISS PMID:12743374

vesicle-mediated transport (biological process, GO:0016192)
- AHI1: involved in, ISS
- G3R3M8: involved in, ISS

vitamin E metabolic process (biological process, GO:0042360)
- LOC101125692: involved in, ISS

wound healing, spreading of cells (biological process, GO:0044319)
- RHOC: involved in, ISS

xenobiotic metabolic process (biological process, GO:0006805)
- LOC101125692: involved in, ISS

zymogen activation (biological process, GO:0031638)
- CTSH: involved in, ISS
